Organism: Homo sapiens
Source: Rat Genome Database disease ontology annotations
Evidence codes: IAGP association of genotype and phenotype; ISS sequence or structural similarity

Genes annotated directly (1):
- CASP8 (caspase 8): IAGP from ClinVar; IAGP from OMIM; IAGP from ClinVar PMID:12353035; 7 more

Disease: autoimmune lymphoproliferative syndrome type 2B
An autoimmune lymphoproliferative syndrome that has material basis in homozygous mutation in the CASP8 gene on chromosome 2q33.
Identifier: DOID:0110116
Synonyms: ALPS2B; ALPS with recurrent viral infections; autoimmune lymphoproliferative syndrome type 2B (ALPS2B); autoimmune lymphoproliferative syndrome, type IIB; autoimmune lymphoproliferative syndrome with recurrent viral infections; caspase 8 deficiencies
Parent terms: is a autosomal recessive disease; is a autoimmune lymphoproliferative syndrome
